Organism: Homo sapiens
Source: MSigDB 2026.2.Hs, GO biological process

Members (61):
ABCA7, ADGRB1, AIF1, ALKBH4, ALOX15, ANO6, APPL2, ARF1, ARHGAP12, ARHGAP25, AURKB, BECN1, BIN2, C3, CD300A, CD36, CD5L, CDC42, CHMP2A, CHMP4A, CLCN2, DOCK1, ELMO1, F2RL1, FCGR1A,
FCHO2, FNBP1L, GATA2, GSN, GULP1, HAVCR1, HGS, ITGA2, ITGAM, ITGB2, MARCO, MEGF10, MSR1, MYH9, NCKAP1L, PLCG2, PLK1, RAB31, RAC1, RHOA, SH3BP1, SMURF1, SNX18, SNX3, SNX33,
SNX9, SPIRE1, SPIRE2, STAP1, THBS1, TREM2, VAMP7, XKR4, XKR6, XKR7, XKR8

Gene list: GOBP_MEMBRANE_INVAGINATION
membrane invagination
Exact source: GO:0010324
